# unconventional myosin complex

Organism: Caenorhabditis elegans
Source: Gene Ontology annotations
Aspect: cellular component
Evidence codes: IEA electronic annotation

A portmanteau term for myosins other than myosin II.

Genes annotated directly (1):
- hum-6 (Unconventional myosin heavy chain 6): part of, IEA

Identifier: GO:0016461
Parent terms: is a myosin complex
Child terms with annotated genes: myosin VI complex (1)
